GO term: response to toxic substance
Species: Saccharomyces cerevisiae S288C
Database: Gene Ontology annotations
Description: Any process that results in a change in state or activity of a cell or an organism (in terms of movement, secretion, enzyme production, gene expression, etc.) as a result of a toxic stimulus.
Identifier: GO:0009636
Parent terms: is a response to chemical
Child terms with annotated genes: cellular response to toxic substance (47); detoxification (58)
Aspect: biological process
Evidence codes: IBA biological aspect of ancestor; IMP mutant phenotype

Genes annotated directly (4):
- LAP3 (bleomycin hydrolase): involved in, IBA
- IZH2 (PAQR-type receptor): involved in, IMP PMID:15664187
- ATF2 (alcohol O-acetyltransferase): involved in, IMP PMID:18034159
- SAY1 (steryl deacetylase): involved in, IMP PMID:18034159

Further genes annotated to more specific terms (59):
- AHP1 (thioredoxin peroxidase AHP1)
- AYT1 (acetyltransferase)
- CCC1 (Ccc1p)
- CCP1 (cytochrome-c peroxidase)
- CCS1 (copper chaperone CCS1)
- CTA1 (catalase A)
- CTT1 (catalase T)
- CUP1-1 (metallothionein CUP1-1)
- CUP1-2 (metallothionein CUP1-2)
- DOT5 (thioredoxin peroxidase DOT5)
- ECM4 (S-glutathionyl-(chloro)hydroquinone reductase)
- ERC1 (Erc1p)
- FDH1 (formate dehydrogenase (NAD+))
- FEX1 (fluoride transporter)
- FEX2 (fluoride transporter)
- FLR1 (Flr1p)
- GLO1 (lactoylglutathione lyase GLO1)
- GLO2 (hydroxyacylglutathione hydrolase GLO2)
- GLO4 (hydroxyacylglutathione hydrolase GLO4)
- GLR1 (glutathione-disulfide reductase GLR1)
- GPX1 (glutathione peroxidase GPX1)
- GPX2 (glutathione peroxidase GPX2)
- GRX1 (dithiol glutaredoxin GRX1)
- GRX2 (dithiol glutaredoxin GRX2)
- GRX6 (glutathione-disulfide reductase GRX6)
- GRX7 (glutathione-disulfide reductase GRX7)
- GRX8 (glutathione-disulfide reductase GRX8)
- GTO1 (omega-class glutathione transferase)
- GTT1 (bifunctional glutathione transferase/peroxidase)
- HPA3 (D-amino-acid N-acetyltransferase)
- HSP31 (glutathione-independent methylglyoxalase)
- HSP32 (glutathione-independent methylglyoxalase family protein)
- HSP33 (glutathione-independent methylglyoxalase family protein)
- HYR1 (peroxiredoxin HYR1)
- KTD1 (DUP240 family protein)
- MRP1 (mitochondrial 37S ribosomal protein mS43 MRP1)
- OSI1 (Osi1p)
- PCA1 (cation-transporting P-type ATPase PCA1)
- PDR10 (ATP-binding cassette multidrug transporter PDR10)
- PDR15 (ATP-binding cassette multidrug transporter PDR15)
- PDR5 (ATP-binding cassette multidrug transporter PDR5)
- PHO13 (4-nitrophenylphosphatase)
- PRX1 (thioredoxin peroxidase PRX1)
- RSM26 (mitochondrial 37S ribosomal protein mS42 RSM26)
- SFA1 (bifunctional alcohol dehydrogenase/S-(hydroxymethyl)glutathione dehydrogenase)
- SNO4 (glutathione-independent methylglyoxalase family protein)
- SNQ2 (ATP-binding cassette transporter SNQ2)
- SOD1 (superoxide dismutase SOD1)
- SOD2 (superoxide dismutase SOD2)
- SRX1 (sulfiredoxin)
- TRR1 (thioredoxin-disulfide reductase TRR1)
- TRR2 (thioredoxin-disulfide reductase TRR2)
- TSA1 (thioredoxin peroxidase TSA1)
- TSA2 (thioredoxin peroxidase TSA2)
- URE2 (glutathione peroxidase)
- VMR1 (putative ATP-binding cassette multidrug transporter VMR1)
- YDR338C (uncharacterized protein)
- YHK8 (Yhk8p)
- YJL068C (S-formylglutathione hydrolase)
